# benzaldehyde dehydrogenase (NADP+) activity

Organism: Rattus norvegicus
Source: Gene Ontology annotations
Aspect: molecular function
Evidence codes: IEA electronic annotation; ISO sequence orthology

Catalysis of the reaction: benzaldehyde + NADP+ + H2O = benzoate + NADPH + H+.

Genes annotated directly (2):
- Aldh3a1 (aldehyde dehydrogenase 3 family, member A1): enables, ISO
- Aldh3b1 (aldehyde dehydrogenase 3 family, member B1): enables, IEA

Identifier: GO:0018477
Parent terms: is a aldehyde dehydrogenase (NADP+) activity
